Organism: Caenorhabditis elegans
Source: Alliance of Genome Resources curated wild-type expression (part 9 of 18)
Further genes annotated only to more specific terms: 1231

Genes expressed here, continued:
- dnj-10: (embryo Ce, in situ reporter) PMID:11997343; (larva Ce, in situ reporter) PMID:15338614; 1 more
- sid-1: (fully-elongated embryo Ce, in situ reporter) PMID:11834782; (L1 larva Ce, in situ reporter) PMID:11834782; 5 more
- mlc-1 (Myosin regulatory light chain 1): (L2 larva Ce, in situ reporter) PMID:17848203; (L4 larva Ce, in situ reporter) PMID:17848203; 5 more
- dmd-5: (L4 larva Ce, in situ reporter) PMID:17244357; (L3 larva Ce, in situ reporter) PMID:17244357; 9 more
- spe-10: (Nematoda Life Stage, immunohistochemistry) PMID:16143610
- oxy-5: (Nematoda Life Stage, in situ reporter) PMID:21156009
- kle-2: (Nematoda Life Stage, in situ reporter) PMID:16094371; (Nematoda Life Stage, in situ reporter) PMID:26166571; 1 more
- wve-1: (Nematoda Life Stage, in situ reporter) PMID:18938151; (Nematoda Life Stage, expression assay) PMID:30348801; 1 more
- Y54E5A.5: (Nematoda Life Stage, in situ reporter) PMID:21611156
- baf-1: (Nematoda Life Stage, immunohistochemistry) PMID:15728376; (Nematoda Life Stage, in situ reporter) PMID:17170708; 1 more
- sdz-38: (blastula embryo Ce, in situ reporter) PMID:15581881
- rpa-1: (adult Ce, in situ reporter) PMID:15338614; (Nematoda Life Stage, in situ reporter) PMID:29244155; 1 more
- best-3: (adult Ce, in situ reporter) PMID:15338614; (larva Ce, in situ reporter) PMID:15338614
- rpl-10L: (3-fold embryo Ce, in situ reporter) PMID:11997343; (L4 larva Ce, in situ reporter) PMID:11997343; 7 more
- ech-4: (L1 larva Ce, RT-PCR) PMID:21539519; (L4 larva Ce, RT-PCR) PMID:21539519
- pud-3: (Nematoda Life Stage, in situ reporter) PMID:23799143
- mir-80: (L4 larva Ce, RT-PCR) PMID:23599497; (L3 larva Ce, in situ reporter) PMID:18981266; 20 more
- pde-2: (larva Ce, in situ reporter) PMID:15338614; (adult Ce, in situ reporter) PMID:15338614
- rnp-9: (Nematoda Life Stage, in situ reporter) PMID:25061667
- ZK643.5: (L3 larva Ce, in situ reporter) PMID:7581455; (adult Ce, in situ reporter) PMID:7581455; 2 more
- eat-4: (adult Ce, in situ reporter) PMID:15338614; (Nematoda Life Stage, in situ reporter) PMID:27151641; 2 more
- apn-1: (newly molted young adult hermaphrodite Ce, RT-PCR) PMID:30425296; (adult Ce, RT-PCR) PMID:30425296
- T05F1.2: (adult Ce, RNA in situ) PMID:16854972
- npr-9: (adult hermaphrodite Ce, in situ reporter) PMID:18216257; (L1 larva Ce, in situ reporter) PMID:18216257; 3 more
- plrg-1: (larva Ce, in situ reporter) PMID:15338614; (adult Ce, in situ reporter) PMID:15338614
- asd-1: (adult Ce, in situ reporter) PMID:15338614; (larva Ce, in situ reporter) PMID:15338614
- sun-1: (L2 larva Ce, immunohistochemistry) PMID:15100407; (L1 larva Ce, immunohistochemistry) PMID:15100407; 7 more
- hmg-20: (adult Ce, in situ reporter) PMID:17244357; (L2 larva Ce, in situ reporter) PMID:17244357; 8 more
- K02D10.1: (L1 larva Ce, in situ reporter) PMID:7581455; (embryo Ce, in situ reporter) PMID:7581455; 1 more
- csr-1: (L2 larva Ce, western) PMID:19804758; (Nematoda Life Stage, expression assay) PMID:36790166; 9 more
- srh-2: (embryo Ce, immunohistochemistry) PMID:7781887; (all stages Ce, immunohistochemistry) PMID:8993341
- ctbp-1: (Nematoda Life Stage, in situ reporter) PMID:25456848; (adult Ce, RT-PCR) PMID:25456848
- mab-9: (L2 larva Ce, in situ reporter) PMID:17244357; (1.5-fold embryo Ce, in situ reporter) PMID:17244357; 15 more
- nhr-14: (Nematoda Life Stage, in situ reporter) PMID:31532389
- sre-42: (adult Ce, in situ reporter) PMID:15338614; (larva Ce, in situ reporter) PMID:15338614
- nhr-127: (L1 larva Ce, in situ reporter) PMID:11997343; (embryo Ce, in situ reporter) PMID:11997343
- let-363: (all stages Ce, RNA in situ) PMID:12225660; (fully-elongated embryo Ce, in situ reporter) PMID:12225660; 10 more
- pat-12: (adult Ce, in situ reporter) PMID:15338614; (adult Ce, in situ reporter) PMID:21130760; 8 more
- F40F9.10: (larva Ce, in situ reporter) PMID:15338614; (adult Ce, in situ reporter) PMID:15338614
- inx-12: (adult Ce, in situ reporter) PMID:19621339; (larva Ce, in situ reporter) PMID:19621339; 1 more
- R148.3: (larva Ce, RT-PCR) PMID:28620088; (adult Ce, RT-PCR) PMID:28620088
- alh-4: (Nematoda Life Stage, expression assay) PMID:34237064
- pgp-3: (Nematoda Life Stage, immunohistochemistry) PMID:7743993; (embryo Ce, in situ reporter) PMID:8096815; 8 more
- arf-1: (L3 larva Ce, in situ reporter) PMID:15576487; (adult Ce, in situ reporter) PMID:15338614; 11 more
- cnt-2: (adult Ce, in situ reporter) PMID:15338614; (larva Ce, in situ reporter) PMID:15338614
- ins-1: (Nematoda Life Stage, in situ reporter) PMID:29959203; (L4 larva Ce, in situ reporter) PMID:11274053; 7 more
- B0495.7: (L3 larva Ce, in situ reporter) PMID:11997343; (L4 larva Ce, in situ reporter) PMID:11997343; 4 more
- F49E2.5: (L2 larva Ce, RNA in situ) PMID:7581456; (L3 larva Ce, RNA in situ) PMID:7581456; 3 more
- prk-1: (adult Ce, in situ reporter) PMID:15338614; (larva Ce, in situ reporter) PMID:15338614
- vab-23: (L1 larva Ce, in situ reporter) PMID:21989912; (L3 larva Ce, in situ reporter) PMID:21989912; 3 more
- hyl-1: (adult Ce, in situ reporter) PMID:15338614; (Nematoda Life Stage, in situ reporter) PMID:23223309; 1 more
- nono-1: (Nematoda Life Stage, in situ reporter) PMID:21611156; (adult Ce, in situ reporter) PMID:15338614; 1 more
- nhr-176: (L4 larva Ce, in situ reporter) PMID:17244357; (L3 larva Ce, in situ reporter) PMID:17244357; 4 more
- lat-2: (L1 larva Ce, in situ reporter) PMID:19853563; (adult Ce, in situ reporter) PMID:19853563; 4 more
- aqp-1: (Nematoda Life Stage, in situ reporter) PMID:17229810
- cdf-2: (Nematoda Life Stage, in situ reporter) PMID:22916203; (Nematoda Life Stage, in situ reporter) PMID:19448268
- tmie-1: (adult Ce, in situ reporter) PMID:21611156; (adult Ce, in situ reporter) PMID:15338614; 3 more
- heri-1: (Nematoda Life Stage, expression assay) PMID:30389807
- srf-3: (L4 larva Ce, in situ reporter) PMID:15123614; (Nematoda Life Stage, in situ reporter) PMID:15123614; 5 more
- ZK973.11 (Thioredoxin domain-containing protein): (larva Ce, in situ reporter) PMID:15338614; (adult Ce, in situ reporter) PMID:15338614
- mtr-4: (adult Ce, in situ reporter) PMID:15338614; (Nematoda Life Stage, in situ reporter) PMID:25673135; 2 more
- his-58: (Nematoda Life Stage, in situ reporter) PMID:11408582
- slo-2: (larva Ce, in situ reporter) PMID:15338614; (Nematoda Life Stage, immunohistochemistry) PMID:10564810; 7 more
- gon-2: (larva Ce, in situ reporter) PMID:15338614; (adult Ce, in situ reporter) PMID:15338614
- sre-28: (adult Ce, in situ reporter) PMID:15338614
- par-5: (Nematoda Life Stage, in situ reporter) PMID:27559134; (Nematoda Life Stage, expression assay) PMID:16777605; 6 more
- dgk-3: (adult Ce, in situ reporter) PMID:15338614; (adult Ce, in situ reporter) PMID:7581455; 2 more
- php-3: (L4 larva Ce, in situ reporter) PMID:17244357; (L3 larva Ce, in situ reporter) PMID:17244357; 4 more
- mec-8: (L3 larva Ce, in situ reporter) PMID:12397108; (gastrulating embryo Ce, in situ reporter) PMID:12397108; 16 more
- blmp-1: (L3 larva Ce, in situ reporter) PMID:17244357; (L3 larva Ce, in situ reporter) PMID:24968003; 10 more
- sre-7: (adult Ce, in situ reporter) PMID:15338614; (larva Ce, in situ reporter) PMID:15338614
- aha-1: (Nematoda Life Stage, in situ reporter) PMID:23825972; (Nematoda Life Stage, in situ reporter) PMID:22901814; 1 more
- cyp-35B1 (CYtochrome P450 family): (dauer larva Ce, in situ reporter) PMID:21408062
- rsbp-1: (Nematoda Life Stage, in situ reporter) PMID:22629462; (Nematoda Life Stage, in situ reporter) PMID:21611156
- ctn-1: (Nematoda Life Stage, in situ reporter) PMID:20700105; (Nematoda Life Stage, in situ reporter) PMID:25907097; 1 more
- catp-5: (Nematoda Life Stage, expression assay) PMID:29547664; (L1 larva Ce, in situ reporter) PMID:19762559; 6 more
- lsy-2: (L1 larva Ce, in situ reporter) PMID:17244357; (L1 larva Ce, in situ reporter) PMID:16291785; 15 more
- sptl-1: (Nematoda Life Stage, in situ reporter) PMID:31138658
- rac-2: (Nematoda Life Stage, in situ reporter) PMID:12506000
- pole-1: (larva Ce, in situ reporter) PMID:15338614; (adult Ce, in situ reporter) PMID:15338614
- lmn-1 (Lamin-1): (all stages Ce, in situ reporter) PMID:11071918; (embryo Ce, immunohistochemistry) PMID:10982402; 8 more
- irx-1: (Nematoda Life Stage, in situ reporter) PMID:22031882; (L4 larva Ce, in situ reporter) PMID:17244357; 5 more
- nhr-58: (L4 larva Ce, in situ reporter) PMID:17244357; (L3 larva Ce, in situ reporter) PMID:17244357; 4 more
- osm-1: (adult Ce, in situ reporter) PMID:15338614; (larva Ce, in situ reporter) PMID:15338614; 1 more
- pbrm-1: (Nematoda Life Stage, in situ reporter) PMID:22119053; (comma embryo Ce, in situ reporter) PMID:22119053; 12 more
- Y116A8C.3: (larva Ce, in situ reporter) PMID:15338614; (adult Ce, in situ reporter) PMID:15338614
- nck-1: (L4 larva Ce, in situ reporter) PMID:21443870; (Nematoda Life Stage, in situ reporter) PMID:21443870; 8 more
- spe-41: (Nematoda Life Stage, immunohistochemistry) PMID:22425620
- cdc-6: (Nematoda Life Stage, immunohistochemistry) PMID:22249291; (Nematoda Life Stage, in situ reporter) PMID:17509881; 1 more
- asd-2: (Nematoda Life Stage, in situ reporter) PMID:17676955
- mut-7: (L4 larva Ce, in situ reporter) PMID:22713602; (adult Ce, in situ reporter) PMID:22713602; 7 more
- hsp-60: (Nematoda Life Stage, immunohistochemistry) PMID:17189267; (Nematoda Life Stage, in situ reporter) PMID:28283579
- cam-1: (elongating embryo Ce, in situ reporter) PMID:10476968; (Nematoda Life Stage, in situ reporter) PMID:10476968; 19 more
- hst-3.2: (adult Ce, in situ reporter) PMID:23451335; (embryo Ce, in situ reporter) PMID:23451335; 1 more
- mdf-1 (uncharacterized protein): (Nematoda Life Stage, in situ reporter) PMID:24567362; (Nematoda Life Stage, in situ reporter) PMID:22901814; 1 more
- vha-19: (larva Ce, in situ reporter) PMID:22768351; (adult Ce, in situ reporter) PMID:22768351
- knl-3: (Nematoda Life Stage, in situ reporter) PMID:16094371
- mel-26: (Nematoda Life Stage, immunohistochemistry) PMID:16169482; (Nematoda Life Stage, immunohistochemistry) PMID:22621901; 2 more
- dhhc-4: (larva Ce, in situ reporter) PMID:15338614; (adult Ce, in situ reporter) PMID:15338614
- mrp-1: (L4 larva Ce, in situ reporter) PMID:8947035; (L2 larva Ce, in situ reporter) PMID:8947035; 6 more
- fer-1: (adult Ce, RNA in situ) PMID:9175703
- smc-6: (Nematoda Life Stage, immunohistochemistry) PMID:20661436
- frk-1: (Nematoda Life Stage, immunohistochemistry) PMID:15958510; (Nematoda Life Stage, in situ reporter) PMID:26358719
- top-1: (adult hermaphrodite Ce, RNA in situ) PMID:11318873; (embryo Ce, in situ reporter) PMID:22452997; 11 more
- aakb-1: (adult Ce, in situ reporter) PMID:15338614; (larva Ce, in situ reporter) PMID:15338614
- syg-1: (Nematoda Life Stage, in situ reporter) PMID:15035988; (embryo Ce, in situ reporter) PMID:17612406; 2 more
- lir-2: (gastrulating embryo Ce, in situ reporter) PMID:10224256; (blastula embryo Ce, RNA in situ) PMID:10224256; 3 more
- mlc-3: (larva Ce, in situ reporter) PMID:15338614; (larva Ce, in situ reporter) PMID:21611156; 3 more
- Y45G5AM.6 (Activin_recp domain-containing protein;Protein sleepless): (Nematoda Life Stage, in situ reporter) PMID:21611156
- nprt-1: (larva Ce, in situ reporter) PMID:15338614; (adult Ce, in situ reporter) PMID:15338614
- swt-3: (larva Ce, in situ reporter) PMID:15338614; (adult Ce, in situ reporter) PMID:15338614
- atz-1: (larva Ce, in situ reporter) PMID:15338614
- ctl-3: (Nematoda Life Stage, in situ reporter) PMID:14996832
- casy-1: (larva Ce, in situ reporter) PMID:15338614; (Nematoda Life Stage, in situ reporter) PMID:18381821; 9 more
- Y40B10A.9: (adult Ce, in situ reporter) PMID:11997343; (L4 larva Ce, in situ reporter) PMID:11997343
- nrde-3: (Nematoda Life Stage, in situ reporter) PMID:18653886; (Nematoda Life Stage, in situ reporter) PMID:39220141; 3 more
- daf-16: (dauer larva Ce, expression assay) PMID:32550509; (larva Ce, in situ reporter) PMID:9353126; 34 more
- glh-3 (ATP-dependent RNA helicase glh-3): (Nematoda Life Stage, immunohistochemistry) PMID:10851135; (all stages Ce, immunohistochemistry) PMID:10851135
- egg-6: (larva Ce, in situ reporter) PMID:22278925; (adult Ce, in situ reporter) PMID:22278925; 2 more
- smr-1: (L4 larva Ce, in situ reporter) PMID:17244357; (L1 larva Ce, in situ reporter) PMID:17244357; 4 more
- ifet-1: (Nematoda Life Stage, immunohistochemistry) PMID:23264733; (Nematoda Life Stage, immunohistochemistry) PMID:19786575
- npp-25: (larva Ce, in situ reporter) PMID:15338614; (adult Ce, in situ reporter) PMID:15338614
- lin-7 (Protein lin-7 homolog): (Nematoda Life Stage, expression assay) PMID:33526581; (Nematoda Life Stage, in situ reporter) PMID:8612272; 2 more
- zmp-1: (Nematoda Life Stage, expression assay) PMID:30686527; (L3 larva Ce, in situ reporter) PMID:11060231; 6 more
- col-3: (L4 larva Ce, expression assay) PMID:2983191; (embryo Ce, expression assay) PMID:2983191; 2 more
- cope-1: (Nematoda Life Stage, in situ reporter) PMID:21611156
- rei-1: (Nematoda Life Stage, in situ reporter) PMID:26506309
- drh-1: (Nematoda Life Stage, in situ reporter) PMID:33264285
- M106.3: (larva Ce, in situ reporter) PMID:15338614; (adult Ce, in situ reporter) PMID:15338614
- pat-6 (Paralyzed arrest at two-fold protein 6): (larva Ce, immunohistochemistry) PMID:12781130; (adult Ce, in situ reporter) PMID:12781130; 8 more
- let-754: (larva Ce, in situ reporter) PMID:15338614; (embryo Ce, in situ reporter) PMID:15338614; 1 more
- tcer-1: (Nematoda Life Stage, in situ reporter) PMID:19749979; (Nematoda Life Stage, in situ reporter) PMID:23444359; 1 more
- suco-1: (L4 larva Ce, in situ reporter) PMID:11997343; (adult Ce, in situ reporter) PMID:11997343; 1 more
- srt-65 (Serpentine Receptor, class T): (adult Ce, in situ reporter) PMID:15338614; (larva Ce, in situ reporter) PMID:15338614
- rae-1: (Nematoda Life Stage, in situ reporter) PMID:22357847
- rmd-3: (Nematoda Life Stage, immunohistochemistry) PMID:40838123
- tbx-9: (gastrulating embryo Ce, RNA in situ) PMID:15066124; (Nematoda Life Stage, in situ reporter) PMID:15102704; 3 more
- pkc-3: (blastula embryo Ce, immunohistochemistry) PMID:9716526; (1-cell embryo Ce, expression assay) PMID:32005655; 7 more
- ttr-52: (Nematoda Life Stage, in situ reporter) PMID:20526330
- srt-38: (adult Ce, in situ reporter) PMID:15338614; (larva Ce, in situ reporter) PMID:15338614
- lag-2: (gastrulating embryo Ce, in situ reporter) PMID:9012530; (Nematoda Life Stage, in situ reporter) PMID:7607081; 7 more
- lin-18: (Nematoda Life Stage, in situ reporter) PMID:15369677; (Nematoda Life Stage, in situ reporter) PMID:32053105
- ttc-4: (larva Ce, in situ reporter) PMID:15338614; (adult Ce, in situ reporter) PMID:15338614
- wsp-1: (embryo Ce, immunohistochemistry) PMID:12640035; (Nematoda Life Stage, in situ reporter) PMID:26765257; 4 more
- ace-2: (L3 larva Ce, in situ reporter) PMID:12911746; (embryo Ce, in situ reporter) PMID:12911746; 7 more
- C17E4.2 (Cilia- and flagella-associated protein 157): (embryo Ce, in situ reporter) PMID:23530068; (embryo Ce, in situ reporter) PMID:11997343; 3 more
- pmk-1: (Nematoda Life Stage, in situ reporter) PMID:30184501; (Nematoda Life Stage, in situ reporter) PMID:23117578; 2 more
- cki-1: (comma embryo Ce, in situ reporter) PMID:12885569; (Nematoda Life Stage, in situ reporter) PMID:22879977; 17 more
- dyf-13: (Nematoda Life Stage, in situ reporter) PMID:15916950
- yap-1: (Nematoda Life Stage, in situ reporter) PMID:31358532; (Nematoda Life Stage, in situ reporter) PMID:27930654; 5 more
- inpp-1: (Nematoda Life Stage, in situ reporter) PMID:26365196
- C07G3.10: (larva Ce, in situ reporter) PMID:15338614; (adult Ce, in situ reporter) PMID:15338614
- C46E10.8: (L3 larva Ce, in situ reporter) PMID:17244357; (L4 larva Ce, in situ reporter) PMID:17244357; 4 more
- dyf-1: (Nematoda Life Stage, in situ reporter) PMID:16049494
- T22H9.1 (rRNA biogenesis protein RRP36): (larva Ce, in situ reporter) PMID:15338614; (adult Ce, in situ reporter) PMID:15338614
- tnt-2: (adult Ce, in situ reporter) PMID:15338614; (larva Ce, in situ reporter) PMID:15338614
- pck-2: (larva Ce, in situ reporter) PMID:15338614; (Nematoda Life Stage, in situ reporter) PMID:32841230; 4 more
- frpr-4: (Nematoda Life Stage, in situ reporter) PMID:26571132
- lin-59: (embryo Ce, in situ reporter) PMID:10648230; (L4 larva Ce, in situ reporter) PMID:10648230; 4 more
- pan-1: (Nematoda Life Stage, immunohistochemistry) PMID:22342905; (L2 larva Ce, immunohistochemistry) PMID:22342905; 14 more
- clk-2: (Nematoda Life Stage, in situ reporter) PMID:11641227; (L1 larva Ce, northern) PMID:11641227; 6 more
- tofu-6: (L2 larva Ce, RT-PCR) PMID:17171368; (L4 larva Ce, RT-PCR) PMID:17171368; 7 more
- glr-2: (Nematoda Life Stage, in situ reporter) PMID:12467596; (Nematoda Life Stage, in situ reporter) PMID:15840655
- mir-392: (adult Ce, in situ reporter) PMID:18981266; (L4 larva Ce, in situ reporter) PMID:18981266; 3 more
- lbp-1: (larva Ce, in situ reporter) PMID:15338614; (adult Ce, in situ reporter) PMID:15338614
- nlp-22: (larva Ce, in situ reporter) PMID:24301180
- deps-1 (P-granule-associated protein deps-1): (Nematoda Life Stage, immunohistochemistry) PMID:18234720
- lnkn-1: (Nematoda Life Stage, immunohistochemistry) PMID:25437307; (larva Ce, in situ reporter) PMID:21611156; 5 more
- mig-2: (Nematoda Life Stage, in situ reporter) PMID:19906858; (L3 larva Ce, in situ reporter) PMID:19906858; 3 more
- ttbk-4: (Nematoda Life Stage, in situ reporter) PMID:26976437
- idpp-1: (larva Ce, in situ reporter) PMID:15338614; (adult Ce, in situ reporter) PMID:15338614
- abcx-1: (Nematoda Life Stage, in situ reporter) PMID:21408209
- slc-25A42: (adult Ce, in situ reporter) PMID:15338614; (larva Ce, in situ reporter) PMID:15338614
- ZK792.7: (embryo Ce, in situ reporter) PMID:17848203; (L1 larva Ce, in situ reporter) PMID:17848203; 4 more
- grl-2: (adult Ce, in situ reporter) PMID:15338614; (larva Ce, in situ reporter) PMID:15338614
- srh-279: (adult Ce, in situ reporter) PMID:15338614; (larva Ce, in situ reporter) PMID:15338614
- zeel-1: (Nematoda Life Stage, in situ reporter) PMID:21814493; (proliferating embryo Ce, RNA in situ) PMID:21814493; 1 more
- pes-8: (L4 larva Ce, in situ reporter) PMID:8364222; (L1 larva Ce, in situ reporter) PMID:8364222; 3 more
- calf-1: (Nematoda Life Stage, in situ reporter) PMID:19718034
- nac-3: (L4 larva Ce, in situ reporter) PMID:12480943; (L1 larva Ce, in situ reporter) PMID:12480943; 3 more
- mct-1: (larva Ce, in situ reporter) PMID:23284299; (adult Ce, in situ reporter) PMID:23284299
- mesp-1: (adult Ce, RNA in situ) PMID:16854972
- unc-29: (Nematoda Life Stage, in situ reporter) PMID:15990870
- cra-1: (adult Ce, in situ reporter) PMID:15338614; (larva Ce, in situ reporter) PMID:15338614
- slc-36.1: (Nematoda Life Stage, in situ reporter) PMID:31235480; (Nematoda Life Stage, expression assay) PMID:31235480; 2 more
- egl-4: (L2 larva Ce, in situ reporter) PMID:11181837; (L2 larva Ce, in situ reporter) PMID:12571101; 18 more
- hpl-2: (L1 larva Ce, in situ reporter) PMID:11850401; (adult Ce, in situ reporter) PMID:11850401; 7 more
- elf-1: (fully-elongated embryo Ce, in situ reporter) PMID:17244357; (L1 larva Ce, in situ reporter) PMID:17244357
- crn-3 (Exosome complex component 10 homolog): (Nematoda Life Stage, in situ reporter) PMID:34365510
- crn-1: (L4 larva Ce, in situ reporter) PMID:12840007; (L2 larva Ce, in situ reporter) PMID:12840007; 5 more
- oma-2: (1.5-fold embryo Ce, in situ reporter) PMID:17244357; (1-cell embryo Ce, immunohistochemistry) PMID:11702779; 17 more
- klf-1 (Kruppel-like factor 1): (L2 larva Ce, in situ reporter) PMID:18680432; (L4 larva Ce, RT-PCR) PMID:18680432; 9 more
- mak-1: (larva Ce, in situ reporter) PMID:15338614; (adult Ce, in situ reporter) PMID:15338614; 1 more
- tebp-2 (SPK domain-containing protein): (Nematoda Life Stage, expression assay) PMID:33476260
- zig-12: (Nematoda Life Stage, in situ reporter) PMID:21611156
- mtl-2: (Nematoda Life Stage, in situ reporter); (all stages Ce, in situ reporter) PMID:8428932
- F38E9.1: (larva Ce, in situ reporter) PMID:15338614; (adult Ce, in situ reporter) PMID:15338614
- pid-3: (Nematoda Life Stage, in situ reporter) PMID:31147388; (Nematoda Life Stage, in situ reporter) PMID:31216475; 1 more
- F13H10.1: (adult Ce, in situ reporter) PMID:15338614; (larva Ce, in situ reporter) PMID:15338614
- abcf-2: (adult Ce, in situ reporter) PMID:15338614; (larva Ce, in situ reporter) PMID:15338614
- nhr-131: (L3 larva Ce, in situ reporter) PMID:11997343; (L2 larva Ce, in situ reporter) PMID:11997343; 3 more
- grdn-1 (Girdin homolog): (Nematoda Life Stage, in situ reporter) PMID:33460640; (Nematoda Life Stage, expression assay) PMID:27623382
- lgc-34: (larva Ce, in situ reporter) PMID:21611156; (larva Ce, in situ reporter) PMID:15338614; 3 more
- lsm-4: (Nematoda Life Stage, in situ reporter) PMID:26150554
- pyr-1: (L4 larva Ce, in situ reporter) PMID:16828468; (proliferating embryo Ce, in situ reporter) PMID:16828468; 7 more
- png-1: (L4 larva Ce, in situ reporter) PMID:20130186; (larva Ce, in situ reporter) PMID:15338614; 7 more
- mboa-6: (larva Ce, in situ reporter) PMID:15338614; (adult Ce, in situ reporter) PMID:15338614
- gro-1: (L3 larva Ce, in situ reporter) PMID:11560893; (L2 larva Ce, in situ reporter) PMID:11560893; 5 more
- sop-2: (Nematoda Life Stage, in situ reporter) PMID:12791274; (embryo Ce, in situ reporter) PMID:12791274; 7 more
- C01G6.4: (embryo Ce, in situ reporter) PMID:17612406
- rps-15A: (adult Ce, in situ reporter) PMID:15338614; (larva Ce, in situ reporter) PMID:15338614
- cup-5: (Nematoda Life Stage, in situ reporter) PMID:20540742; (Nematoda Life Stage, in situ reporter) PMID:15070744; 3 more
- Y56A3A.16: (1-day post-L4 adult hermaphrodite Ce, RT-PCR) PMID:30783089; (7-days post-L4 adult hermaphrodite Ce, RT-PCR) PMID:30783089; 2 more
- srt-70: (adult Ce, in situ reporter) PMID:15338614; (larva Ce, in situ reporter) PMID:15338614
- C46G7.2: (Nematoda Life Stage, in situ reporter) PMID:20226563
- gcy-23: (Nematoda Life Stage, in situ reporter) PMID:16415369
- tbc-13: (larva Ce, in situ reporter) PMID:15338614; (adult Ce, in situ reporter) PMID:15338614
- sma-9: (L1 larva Ce, in situ reporter) PMID:14627718; (Nematoda Life Stage, in situ reporter) PMID:16790477; 5 more
- knl-2: (Nematoda Life Stage, immunohistochemistry) PMID:17339379
- obr-4: (adult Ce, in situ reporter) PMID:15338614; (larva Ce, in situ reporter) PMID:15338614
- pmp-4: (larva Ce, in situ reporter) PMID:15338614; (adult Ce, in situ reporter) PMID:15338614; 3 more
- ins-33: (L2 larva Ce, northern) PMID:16314527
- baz-2: (1.5-fold embryo Ce, in situ reporter); (all stages Ce, northern) PMID:10850666; 8 more
- pigc-1: (Nematoda Life Stage, in situ reporter) PMID:21611156
- rab-10: (Nematoda Life Stage, in situ reporter) PMID:26394140; (Nematoda Life Stage, in situ reporter) PMID:16394106; 3 more
- mec-15 (F-box/WD repeat-containing protein mec-15): (Nematoda Life Stage, in situ reporter) PMID:19652181; (L1 larva Ce, in situ reporter) PMID:19652181; 4 more
- lem-2 (LEM protein 2): (adult Ce, immunohistochemistry) PMID:12684533; (Nematoda Life Stage, immunohistochemistry) PMID:12684533; 4 more
- zhp-4: (Nematoda Life Stage, immunohistochemistry) PMID:30379819
- anc-1: (Nematoda Life Stage, in situ reporter) PMID:26506308; (L2 larva Ce, immunohistochemistry) PMID:12169658; 6 more
- spcs-1: (Nematoda Life Stage, in situ reporter) PMID:12006669
- bre-1: (L2 larva Ce, RT-PCR) PMID:16650000; (adult Ce, RT-PCR) PMID:16650000; 8 more
- pir-2: (L1 larva Ce, in situ reporter) PMID:11997343; (L2 larva Ce, in situ reporter) PMID:11997343; 4 more
- gcs-1: (L2 larva Ce, in situ reporter) PMID:12869585; (L1 larva Ce, in situ reporter) PMID:12869585; 3 more
- mir-44: (L2 larva Ce, RT-PCR) PMID:23599497; (embryo Ce, RT-PCR) PMID:23599497; 30 more
- pud-4: (Nematoda Life Stage, in situ reporter) PMID:23799143
- C14A4.12: (L1 larva Ce, in situ reporter) PMID:11997343; (1.5-fold embryo Ce, in situ reporter) PMID:11997343; 6 more
- lst-1: (Nematoda Life Stage, expression assay) PMID:29232700
- T28H11.8: (L2 larva Ce, in situ reporter) PMID:17244357; (L1 larva Ce, in situ reporter) PMID:17244357; 4 more
- mrpl-55: (Nematoda Life Stage, in situ reporter) PMID:21611156
- stim-1: (Nematoda Life Stage, in situ reporter) PMID:16966474
- fut-2: (2-fold embryo Ce, in situ reporter) PMID:12163507; (L3 larva Ce, RT-PCR) PMID:12163507; 12 more
- cebp-1: (adult Ce, in situ reporter) PMID:17244357; (Nematoda Life Stage, expression assay) PMID:37722038; 6 more
- msp-71: (Nematoda Life Stage, immunohistochemistry) PMID:15975936
- dve-1 (Homeobox protein dve-1): (L3 larva Ce, in situ reporter) PMID:17244357; (Nematoda Life Stage, immunohistochemistry) PMID:17925224; 8 more
- cest-31: (adult Ce, in situ reporter) PMID:15338614; (larva Ce, in situ reporter) PMID:15338614
- lagr-1: (adult Ce, in situ reporter) PMID:15338614; (larva Ce, in situ reporter) PMID:15338614
- pmp-2 (Peroxisomal Membrane Protein related): (larva Ce, in situ reporter) PMID:15338614; (adult Ce, in situ reporter) PMID:15338614
- poml-1: (Nematoda Life Stage, in situ reporter) PMID:26941331; (Nematoda Life Stage, in situ reporter) PMID:22087002
- F13H8.2: (L1 larva Ce, in situ reporter) PMID:11997343; (L4 larva Ce, in situ reporter) PMID:11997343; 4 more
- shc-3: (Nematoda Life Stage, in situ reporter) PMID:16049479
- sre-53: (larva Ce, in situ reporter) PMID:15338614; (adult Ce, in situ reporter) PMID:15338614
- str-2: (Nematoda Life Stage, in situ reporter) PMID:10571181; (L1 larva Ce, in situ reporter) PMID:11572964; 9 more
- pars-2: (adult Ce, in situ reporter) PMID:15338614; (larva Ce, in situ reporter) PMID:15338614
- cpg-2: (Nematoda Life Stage, in situ reporter) PMID:22908315
- spv-1: (Nematoda Life Stage, in situ reporter) PMID:26578656; (enclosing embryo Ce, in situ reporter) PMID:26578656; 2 more
- bus-4: (L1 larva Ce, in situ reporter) PMID:20980242; (fully-elongated embryo Ce, in situ reporter) PMID:20980242; 4 more
- tmem-131 (Transmembrane protein 131 homolog): (Nematoda Life Stage, in situ reporter) PMID:32095531
- dss-1: (L2 larva Ce, RT-PCR) PMID:18471277; (L3 larva Ce, RT-PCR) PMID:18471277; 4 more
- tph-1 (Biopterin-dependent aromatic amino acid hydroxylase family profile domain-containing protein): (elongating embryo Ce, in situ reporter) PMID:18400083; (Nematoda Life Stage, immunohistochemistry) PMID:10928216; 8 more
- spd-5: (adult Ce, immunohistochemistry) PMID:12431374; (Nematoda Life Stage, immunohistochemistry) PMID:12431374; 1 more
- sut-1: (L2 larva Ce, immunohistochemistry) PMID:17576746; (Nematoda Life Stage, immunohistochemistry) PMID:17576746; 7 more
- grh-1: (elongating embryo Ce, expression assay) PMID:36688410; (L4 larva Ce, RT-PCR) PMID:12888489; 7 more
- sur-6: (adult Ce, in situ reporter) PMID:15338614; (Nematoda Life Stage, immunohistochemistry) PMID:29949401; 1 more
- unc-43: (Nematoda Life Stage, immunohistochemistry) PMID:16267094; (adult Ce, in situ reporter) PMID:15338614; 3 more
- ads-1: (adult Ce, in situ reporter) PMID:15338614; (larva Ce, in situ reporter) PMID:15338614
- F59E11.7: (adult Ce, in situ reporter) PMID:24401370; (larva Ce, in situ reporter) PMID:24401370
- nfya-2 (Nuclear transcription factor Y subunit nfya-2): (L4 larva Ce, in situ reporter) PMID:17574230; (Nematoda Life Stage, in situ reporter) PMID:17574230; 8 more
- krr-1 (KRR1 small subunit processome component): (adult Ce, in situ reporter) PMID:15338614; (larva Ce, in situ reporter) PMID:15338614
- clp-4: (adult Ce, in situ reporter) PMID:22479198; (L2 larva Ce, in situ reporter) PMID:22479198; 3 more
- lec-6: (Nematoda Life Stage, in situ reporter) PMID:21115491; (Nematoda Life Stage, immunohistochemistry) PMID:21115491
- T19C4.5: (larva Ce, in situ reporter) PMID:17612406; (embryo Ce, in situ reporter) PMID:17612406
- ssb-1: (larva Ce, in situ reporter) PMID:15338614; (adult Ce, in situ reporter) PMID:15338614
- nmy-1: (larva Ce, in situ reporter) PMID:15338614; (adult Ce, in situ reporter) PMID:15338614; 1 more
- mir-39: (adult Ce, RT-PCR) PMID:23599497; (adult Ce, northern) PMID:11679671; 9 more
- cids-1: (larva Ce, in situ reporter) PMID:15338614; (adult Ce, in situ reporter) PMID:15338614
- acs-11: (L4 larva Ce, in situ reporter) PMID:11997343; (L3 larva Ce, in situ reporter) PMID:11997343; 4 more
- nhr-10 (Nuclear hormone receptor family member nhr-10): (Nematoda Life Stage, in situ reporter) PMID:22901814
- gpa-8: (larva Ce, in situ reporter) PMID:15338614; (adult Ce, in situ reporter) PMID:15338614
- txdc-9: (larva Ce, in situ reporter) PMID:15338614; (L4 larva Ce, in situ reporter) PMID:15009089; 9 more
- ins-22: (L3 larva Ce, in situ reporter) PMID:11274053; (L2 larva Ce, in situ reporter) PMID:11274053; 4 more
- aps-1: (Nematoda Life Stage, in situ reporter) PMID:16049479
- ced-1: (Nematoda Life Stage, in situ reporter) PMID:20133524; (Nematoda Life Stage, in situ reporter) PMID:11163239; 1 more
- srab-15: (adult Ce, in situ reporter) PMID:15338614; (larva Ce, in situ reporter) PMID:15338614
- glrx-3: (Nematoda Life Stage, in situ reporter) PMID:21611156
- tmem-135: (Nematoda Life Stage, in situ reporter) PMID:21151927; (L2 larva Ce, in situ reporter) PMID:21151927; 7 more
- snf-11: (larva Ce, in situ reporter) PMID:15338614; (L1 larva Ce, in situ reporter) PMID:15542610; 6 more
- dkf-1 (Serine/threonine-protein kinase dkf-1): (adult Ce, in situ reporter) PMID:16613841; (L2 larva Ce, in situ reporter) PMID:16613841; 5 more

Structure: C. elegans anatomical entity
An anatomical entity of the nematode Caenorhabditis elegans.
Identifier: WBbt:0000100
Child terms with annotated genes: Cell (4923); Functional system (5725); Anatomy (5205); Nucleus (8)
